Organism: Homo sapiens
Source: Harmonizome dataset GeneSigDB Published Gene Signatures
Set type: PubMedID
Association: gene-PubMedID associations by PubMedID of publication reporting gene signature
Measurement: association by data aggregation

Genes (20):
- CALR (calreticulin)
- CCT5 (chaperonin containing TCP1 subunit 5)
- CDKN1A (cyclin dependent kinase inhibitor 1A)
- CYB5R3 (cytochrome b5 reductase 3)
- DDIT3 (DNA damage inducible transcript 3)
- FEN1 (flap structure-specific endonuclease 1)
- HSF1 (heat shock transcription factor 1)
- HSP90AB1 (heat shock protein 90 alpha family class B member 1)
- HSPB1 (heat shock protein family B (small) member 1)
- MAP2K2 (mitogen-activated protein kinase kinase 2)
- MAP2K5 (mitogen-activated protein kinase kinase 5)
- NME1 (NME/NM23 nucleoside diphosphate kinase 1)
- NNMT (nicotinamide N-methyltransferase)
- RAD23A (RAD23 nucleotide excision repair protein A)
- SERPINH1 (serpin family H member 1)
- ST13 (ST13 Hsp70 interacting protein)
- STIP1 (stress induced phosphoprotein 1)
- TRAP1 (TNF receptor associated protein 1)
- VIM (vimentin)
- XRCC1 (X-ray repair cross complementing 1)

Gene set: 12216074-Table2
Study: PMID:12216074
Link: http://genesigdb.org/genesigdb/signaturedetail.jsp?signatureId=12216074-Table2
